# PD231139

Organism: Homo sapiens
Source: Probes & Drugs

Targets (4):
- FTL (ferritin light chain): biochemical pActivity 4.3
- MAPT (microtubule associated protein tau): biochemical pActivity 5.3
- POLB (DNA polymerase beta): biochemical pActivity 4.4
- TP53 (tumor protein p53): biochemical pActivity 7.1
